abnormality of the nasopharynx
Homo sapiens, Harmonizome dataset HPO Gene-Disease Associations

The nasopharynx (nasal part of the pharynx) lies behind the nose and above the level of the soft palate. (Human Phenotype Ontology, HP_0001739)

Link: http://compbio.charite.de/hpoweb/showterm?id=HP:0001739
Set type: phenotype
Association: gene-phenotype associations by mapping disease genes to disease phenotypes
Measurement: association by data aggregation

Genes (83):
MGP CREBBP NME8 HOXD13 SCNN1A UNC119 NAGLU TP63 ICOS DNAAF2 MED12 TAP2 TP53 NBN SPAG1 DNAAF5 DNAAF1 STK11 OFD1 GALNS PNP CIITA GLB1 MID1 GJA1
EWSR1 HGSNAT JAK3 ODAD2 UNG TAP1 NCF4 PTPN22 TNFRSF13B DCLRE1C GNPTAB DNAI2 RFXANK RSPH4A WT1 SGSH HYDIN GNS SETBP1 ANKH DRC2 MATR3 DNAAF11 SHH ZBTB24
WAS SH2D1A ARSB FGFR1 ZMYND10 PLG SCNN1G AICDA CFI SCNN1B CD79A IL21R C1R FGFR2 IL2RG CXCR4 CFAP298 SALL4 DNMT3B PRPS1 RFXAP TNFRSF13C CD79B ACP5 CD19
LRBA RFX5 TAPBP ODAD1 TNFRSF1A RPGR ATM IGHM
